Organism: Homo sapiens
Source: miEAA, miRBase Seed family mature

microRNAs (1):
- hsa-miR-93-3p

microRNA set: CUGCUGA
